Set: GABA-A receptor complex
Species: Homo sapiens
Database: Harmonizome dataset GO Cellular Component Annotations 2023
Description: A protein complex which is capable of GABA-A receptor activity. In human, it is usually composed of either two alpha, two beta and one gamma chain of the GABA-A receptor subunits or 5 chains of the GABA-A receptor subunits rho1-3 (formally known as GABA-C receptor). (Gene Ontology, GO_1902711)
Link: http://amigo.geneontology.org/amigo/term/GO:1902711
Set type: cellular component
Association: gene-cellular component associations from curated gene annotations
Measurement: association by literature curation

Genes (19):
- GABRG3 (gamma-aminobutyric acid type A receptor subunit gamma3)
- GABRA6 (gamma-aminobutyric acid type A receptor subunit alpha6)
- GABRG2 (gamma-aminobutyric acid type A receptor subunit gamma2)
- GABRQ (gamma-aminobutyric acid type A receptor subunit theta)
- GABRR2 (gamma-aminobutyric acid type A receptor subunit rho2)
- GABRA1 (gamma-aminobutyric acid type A receptor subunit alpha1)
- GABRR1 (gamma-aminobutyric acid type A receptor subunit rho1)
- GABRG1 (gamma-aminobutyric acid type A receptor subunit gamma1)
- GABRB1 (gamma-aminobutyric acid type A receptor subunit beta1)
- GABRB2 (gamma-aminobutyric acid type A receptor subunit beta2)
- GABRA4 (gamma-aminobutyric acid type A receptor subunit alpha4)
- GABRE (gamma-aminobutyric acid type A receptor subunit epsilon)
- GABRA5 (gamma-aminobutyric acid type A receptor subunit alpha5)
- GABRD (gamma-aminobutyric acid type A receptor subunit delta)
- GABRA3 (gamma-aminobutyric acid type A receptor subunit alpha3)
- GABRP (gamma-aminobutyric acid type A receptor subunit pi)
- GABRB3 (gamma-aminobutyric acid type A receptor subunit beta3)
- GABRR3 (gamma-aminobutyric acid type A receptor subunit rho3)
- GABRA2 (gamma-aminobutyric acid type A receptor subunit alpha2)
